Organism: Candida parapsilosis CDC317
Source: Gene Ontology annotations
Aspect: molecular function
Evidence codes: IEA electronic annotation

Genes annotated directly (2):
- CCP1: enables, IEA
- CPAR2_404840 (peroxiredoxin): enables, IEA

Further genes annotated to more specific terms (11):
GTT13, AHP2, PRX1, CPAR2_803850, CPAR2_805210, CPAR2_805200, GPX3, CPAR2_603150, CPAR2_402640, CPAR2_805010, TRP99

GO term: peroxidase activity
Catalysis of the reaction: a reduced substrate + ROOH = an oxidized substrate + ROH + H2O.
Identifier: GO:0004601
Synonyms: peroxidase reaction
Parent terms: is a antioxidant activity; is a oxidoreductase activity, acting on peroxide as acceptor
Child terms with annotated genes: catalase activity (1); glutathione peroxidase activity (3); peroxiredoxin activity (9)
